Organism: Mus musculus
Source: Gene Ontology annotations
Aspect: molecular function
Evidence codes: ISO sequence orthology; ISS sequence or structural similarity

Genes annotated directly (1):
- Slc45a1 (solute carrier family 45, member 1): enables, ISS; ISO

GO term: galactose:proton symporter activity
Enables the transfer of a solute or solutes from one side of a membrane to the other according to the reaction: galactose(out) + H+(out) = galactose(in) + H+(in).
Identifier: GO:0015517
Synonyms: galactose:hydrogen symporter activity
Parent terms: is a galactose transmembrane transporter activity; is a hexose:proton symporter activity
